Gene list: TG(20:4(5Z,8Z,11Z,14Z)/14:1(9Z)/20:4(8Z,11Z,14Z,17Z))
Species: Homo sapiens
Database: Harmonizome dataset HMDB Metabolites of Enzymes
Link: http://www.hmdb.ca/metabolites/HMDB54095
Set type: metabolite
Association: protein-metabolite associations by manual literature curation
Measurement: association by literature curation

Genes (34):
APOA1, APOA4, APOA5, APOB, APOC3, APOE, CD36, CEL, CES1, CETP, CPT1A, CPT1B, CPT2, DGAT1, DGAT2, LIPA, LIPC, LIPE, LIPF, LIPG, LPL, MGLL, MOGAT1, MOGAT2, MOGAT3,
MTTP, P4HB, PLB1, PNLIP, PNLIPRP1, PNLIPRP2, PNPLA3, PNPLA4, SLC27A1
